# lateral wall of outer hair cell

Organism: Mus musculus
Source: Gene Ontology annotations
Aspect: cellular component
Evidence codes: IDA direct assay

The lateral wall of an outer hair cell (OHC) is a unique trilaminate composite consisting of the plasma membrane, an underlying cytoskeletal network containing an actin-spectrin cortical lattice, and an adjacent system of circumferential lamellar organelles known as the subsurface cisternae.

Genes annotated directly (2):
- Slc26a5 (solute carrier family 26, member 5): located in, IDA (part of cochlea) PMID:25748314
- Spag6l (sperm associated antigen 6-like): located in, IDA (part of cochlea) PMID:25748314

Identifier: GO:0120249
Synonyms: outer hair cell lateral wall
Parent terms: is a lateral part of cell
